Disease: Hermansky-Pudlak syndrome 11
Species: Homo sapiens
Database: Rat Genome Database disease ontology annotations
Description: A Hermansky-Pudlak syndrome characterized by mild oculocutaneous albinism in association with a moderate bleeding diathesis that has material basis in homozygous mutation in the BLOC1S5 gene on chromosome 6p24.
Identifier: DOID:0061301
Synonyms: HPS11
Parent terms: is a Hermansky-Pudlak syndrome
Evidence codes: IAGP association of genotype and phenotype

Genes annotated directly (1):
- BLOC1S5 (biogenesis of lysosomal organelles complex 1 subunit 5): IAGP from ClinVar; IAGP from OMIM
